enhancer binding (GO:0035326)
Caenorhabditis elegans, WormEnrichr library GO Molecular Function AutoRIF Predicted zscore

Set type: genes predicted for the term from their co-expression with genes already linked to it

Genes (200):
abts-3, acy-1, aex-3, apl-1, arrd-17, asd-2, atgp-1, attf-4, B0198.3, bam-2, bug-1, C02B10.3, C11E4.6, C26D10.6, C29H12.6, C35E7.4, camt-1, ccb-1, cdk-14, cdka-1, cest-19, cfi-1, che-12, ckk-1, ckr-2,
clip-1, cmk-1, cpna-5, ctbp-1, daf-19, daf-5, ddr-2, dep-1, dgk-1, DH11.5, dlk-1, dop-5, dsh-1, dyc-1, dyn-1, efn-2, egl-19, egl-2, egl-30, egl-44, egl-8, exc-5, exc-7, F10E7.9, F11D5.1,
F21D12.3, F26F12.3, F28E10.1, F32B5.7, F33G12.6, F42C5.9, F54E4.3, F57A8.1, fln-2, fmil-1, frm-3, ftt-2, gar-2, gar-3, gbb-1, gfrl-1, gid-2, gpa-7, gpb-1, gpcp-1, H01G02.3, H10E21.5, hda-4, hif-1, hlb-1,
hlh-30, inx-1, jac-1, jip-1, jmjd-3.1, jnk-1, jph-1, K02A6.3, K05F1.6, K09F5.6, kin-1, kin-2, kin-29, klc-2, lad-2, ldb-1, lgc-39, lin-14, lin-17, lin-59, lrch-1, lron-3, M02E1.1, madd-2, magu-2,
mapk-15, marc-5, max-1, mfsd-6, mig-10, mig-39, miz-1, mpz-1, ndrr-2, nep-11, nep-21, nep-26, nfki-1, nhr-1, nhr-3, nhr-40, nlg-1, nlr-1, nrx-1, olrn-1, pde-4, pef-1, pes-4, pitp-1, plc-1,
plx-2, pqn-18, ptl-1, ptp-1, ptp-3, qui-1, R05G6.10, rbf-1, rgs-6, rhgf-1, rig-1, rig-3, rpy-1, sad-1, scd-1, seb-3, sem-4, shn-1, sipa-1, slo-1, sma-9, soc-2, sol-1, spv-1, sup-12,
sup-37, syd-1, syd-9, syg-1, T12A7.2, T13H5.1, T14B1.1, T19C3.4, T28D6.4, tax-6, tmem-184, toca-1, tom-1, tpa-1, unc-1, unc-10, unc-103, unc-115, unc-13, unc-14, unc-18, unc-2, unc-36, unc-41, unc-43,
unc-44, unc-49, unc-53, unc-64, unc-7, unc-70, unc-73, unc-79, unc-80, unc-83, unc-9, vab-3, vhp-1, W03G11.4, W06H8.6, Y43F8C.3, Y54G2A.26, Y64G10A.7, Y97E10AR.1, zag-1, ZC443.3, zfh-2, zfp-1, ZK265.7, ZK287.1
